Organism: Mus musculus
Source: Gene Ontology annotations
Aspect: cellular component
Evidence codes: IBA biological aspect of ancestor; IDA direct assay; IEA electronic annotation; ISO sequence orthology; ISS sequence or structural similarity

Genes annotated directly (7):
- Ppp4r3b: part of, IDA (part of liver) PMID:20876121; IBA; IEA; ISO
- Ppp4r3c2: part of, IBA; IEA
- Ppp4r3c1: part of, IBA; IEA
- Ppp4c: part of, IDA (part of liver) PMID:20876121; IEA; ISO
- Ppp4r2: part of, IDA (part of liver) PMID:20876121; IEA; ISS; IBA; 1 more
- Ppp4r1: part of, ISO
- Ppp4r3a: part of, IDA (part of liver) PMID:20876121; IBA; IEA; ISO

GO term: protein phosphatase 4 complex
A protein serine/threonine phosphatase complex formed by the catalytic subunit of protein phosphatase 4 plus one or more regulatory subunits.
Identifier: GO:0030289
Parent terms: is a protein serine/threonine phosphatase complex
